SPIN4-AS1
Homo sapiens, Enrichr library lncHUB lncRNA Co-Expression

Set type: genes whose expression correlates most with the named gene across public RNA-seq samples
Resource: https://amp.pharm.mssm.edu/lnchub/

Genes (100):
ZC3HAV1, SON, THOC2, ADGRE2, GPR174, MACROH2A1, PIEZO1, GNL3L, ADAT2, FANCM, RBM41, MMS22L, TPP2, ZNF169, CLSPN, PHIP, TMPPE, ATAD5, KIF20B, PRSS57, CDK6, CCDC18, RPAP2, MGA, ATP6V0A2,
ELF2, MPHOSPH9, PRDM10, RFX7, SRSF10, GOLGA8R, ANAPC1, DHX15, STIL, DCLRE1C, ZNF852, CEP152, CASP8AP2, ZNF562, SASS6, ZMYM1, ZNF81, HELB, BRCA2, ZC3HAV1L, KMT2D, USP15, MED14, ATP8B4, CNOT1,
PTBP3, CASP2, SPDYE1, EBLN2, CRLF3, STXBP5, ALG10, C9orf43, SPN, RBM14, RBL1, ZNF207, RGS18, INO80D, FANCB, SMG1, ABHD18, TEC, MIS18BP1, SLC71A3P, ARHGAP11A, CKAP2, NUTM2G, HCFC1, ZNF326,
GCSAML, AGO3, NAA16, NFE2, SPDYE6, TSSK4, CENPK, HSH2D, NCBP1, RREB1, APAF1, STK26, PPIP5K2, RUNX1, MLLT10, ARID1B, SPIN4, RBM26, OGT, SPDYE21, ZBED4, CNTRL, MYB, RAB44, MED12
